# natural killer cell activation

Organism: Homo sapiens
Source: miEAA, miRPathDB GO Biological process mature

microRNAs (2):
- hsa-miR-223-3p
- hsa-miR-378a-3p
